Organism: Rattus norvegicus
Source: Gene Ontology annotations
Aspect: molecular function
Evidence codes: IEA electronic annotation; ISO sequence orthology; ISS sequence or structural similarity

Genes annotated directly (2):
- Pdss2: contributes to, ISS; ISO | enables, IEA; ISS
- Pdss1: contributes to, IEA; ISO | enables, IEA

GO term: all-trans-decaprenyl-diphosphate synthase activity
Catalysis of the reaction: 7 isopentenyl diphosphate + (2E,6E)-farnesyl diphosphate = all-trans-decaprenyl diphosphate + 7 diphosphate.
Identifier: GO:0097269
Synonyms: (2E,6E)-farnesyl-diphosphate:isopentenyl-diphosphate farnesyltranstransferase activity; 2-trans,6-trans-farnesyl diphosphate activity
Parent terms: is a prenyl diphosphate synthase activity
